# GGGAUGA

Organism: Homo sapiens
Source: miEAA, miRBase Seed family mature

microRNAs (1):
- hsa-miR-5187-5p
